# KDM2A

Organism: Homo sapiens
Source: miEAA, NPInter mature

microRNAs (130):
hsa-miR-20a-3p hsa-miR-106b-3p hsa-miR-363-3p hsa-miR-1271-3p hsa-miR-146a-3p hsa-miR-450b-3p hsa-miR-29a-3p hsa-miR-365a-3p hsa-miR-377-3p hsa-miR-425-3p hsa-miR-29b-2-5p hsa-miR-218-1-3p hsa-miR-30c-1-3p hsa-miR-628-3p hsa-miR-429 hsa-miR-106a-3p hsa-miR-3169 hsa-miR-623 hsa-miR-1226-3p hsa-miR-19b-1-5p hsa-miR-4279 hsa-miR-301b-3p hsa-miR-409-3p hsa-miR-670-3p hsa-miR-367-3p
hsa-miR-421 hsa-miR-520c-3p hsa-miR-608 hsa-miR-302c-3p hsa-miR-516b-3p hsa-miR-4295 hsa-miR-499a-3p hsa-miR-548d-3p hsa-miR-19a-3p hsa-miR-1206 hsa-miR-3138 hsa-miR-603 hsa-miR-888-3p hsa-miR-372-3p hsa-miR-4307 hsa-miR-1306-3p hsa-miR-16-2-3p hsa-miR-711 hsa-miR-92b-3p hsa-miR-20b-3p hsa-miR-505-3p hsa-miR-302b-3p hsa-miR-93-3p hsa-miR-1299 hsa-miR-9-3p
hsa-miR-200c-3p hsa-miR-1224-3p hsa-miR-5688 hsa-miR-155-3p hsa-miR-302e hsa-miR-135a-3p hsa-miR-520a-3p hsa-miR-2861 hsa-miR-1178-3p hsa-miR-520d-3p hsa-miR-519d-3p hsa-miR-526b-3p hsa-miR-874-3p hsa-miR-32-3p hsa-miR-3153 hsa-miR-1207-3p hsa-miR-588 hsa-miR-1293 hsa-miR-875-3p hsa-miR-1294 hsa-miR-18a-3p hsa-miR-570-3p hsa-miR-30c-2-3p hsa-miR-31-3p hsa-miR-495-3p
hsa-miR-4268 hsa-miR-365b-3p hsa-miR-217-5p hsa-miR-1225-3p hsa-miR-224-3p hsa-miR-520e-3p hsa-miR-138-2-3p hsa-miR-3175 hsa-miR-96-5p hsa-miR-4267 hsa-miR-3666 hsa-miR-137-3p hsa-miR-3065-3p hsa-miR-29c-3p hsa-miR-130b-3p hsa-miR-301a-3p hsa-miR-520b-3p hsa-miR-548v hsa-miR-3135a hsa-miR-650 hsa-miR-1243 hsa-miR-146b-3p hsa-miR-519a-3p hsa-miR-592 hsa-miR-891a-5p
hsa-miR-302d-3p hsa-miR-516a-3p hsa-miR-214-3p hsa-miR-575 hsa-miR-1182 hsa-miR-4292 hsa-miR-200b-5p hsa-miR-939-5p hsa-miR-25-3p hsa-miR-518c-3p hsa-miR-4294 hsa-miR-519c-3p hsa-miR-1915-3p hsa-miR-92a-1-5p hsa-miR-3125 hsa-miR-17-3p hsa-miR-373-3p hsa-miR-1278 hsa-miR-342-3p hsa-miR-454-3p hsa-miR-649 hsa-miR-127-3p hsa-miR-4287 hsa-miR-182-3p hsa-miR-130a-3p
hsa-miR-519b-3p hsa-miR-769-3p hsa-miR-26a-2-3p hsa-miR-550a-5p hsa-miR-302a-3p
